Organism: Macaca mulatta
Source: Gene Ontology annotations
Aspect: biological process
Evidence codes: IEA electronic annotation; ISS sequence or structural similarity

Genes annotated directly (2):
- JAK2 (Janus kinase 2): involved in, IEA
- MBD5 (methyl-CpG binding domain protein 5): involved in, ISS

GO term: positive regulation of growth hormone receptor signaling pathway
Any process that increases the rate, frequency or extent of the growth hormone receptor signaling pathway. The growth hormone receptor signaling pathway is the series of molecular signals generated as a consequence of growth hormone receptor binding to its physiological ligand.
Identifier: GO:0060399
Synonyms: positive regulation of growth hormone receptor signalling pathway
Parent terms: is a positive regulation of signal transduction; is a regulation of growth hormone receptor signaling pathway
Regulates: positively regulates growth hormone receptor signaling pathway
